# NUF2

Organism: Homo sapiens
Source: Harmonizome dataset Pathway Commons Protein-Protein Interactions
Set type: interacting protein
Association: protein-protein associations from low-throughput or high-throughput protein-protein interaction data
Measurement: association by data aggregation

NUF2, NDC80 kinetochore complex component. This gene encodes a protein that is highly similar to yeast Nuf2, a component of a conserved protein complex associated with the centromere. Yeast Nuf2 disappears from the centromere during meiotic prophase when centromeres lose their connection to the spindle pole body, and plays a regulatory role in chromosome segregation. The encoded protein is found to be associated with centromeres of mitotic HeLa cells, which suggests that this protein is a functional homolog of yeast Nuf2. Alternatively spliced transcript variants that encode the same protein have been described. [provided by RefSeq, Jul 2008] (NCBI Entrez Gene Database, 83540)

Genes (773):
ABCF1, ABCF3, ACIN1, ACTB, ACTL6A, ACTR1A, ACTR2, ADNP, AFG2A, AFG2B, AHNAK, AKAP8, AKAP8L, ANAPC1, ANAPC10, ANAPC13, ANAPC16, ANAPC2, ANAPC4, ANAPC5, ANAPC7, ANLN, ANXA11, ANXA7, AP1B1,
AP3B1, APBB1IP, API5, APOA1, AQR, ARAP1, ARCN1, ARF4, ARF5, ARFGEF2, ARFIP1, ARGLU1, ARHGEF1, ARHGEF2, ARID1A, ASAH1, ATF3, ATM, ATR, ATRX, AURKA, AURKB, AZGP1, BABAM1, BAZ1A,
BCAS2, BCL7C, BCLAF1, BEGAIN, BICD2, BID, BLM, BRD2, BRD4, BRD7, BRD8, BRIX1, BTAF1, BUB1, BUB1B, BUB3, BZW1, BZW2, CALCOCO1, CALU, CAND1, CAPG, CAPZA1, CARD10, CBX3,
CCN1, CCNB1, CCNB2, CCNT1, CCT2, CCT3, CCT4, CCT5, CCT6A, CCT7, CCT8, CDC16, CDC20, CDC23, CDC26, CDC27, CDC5L, CDC73, CDK1, CDK12, CDK3, CDK9, CDKN2AIP, CENPB, CENPE,
CENPH, CHD1L, CHD3, CHD4, CHD7, CHD8, CHEK1, CHERP, CKAP5, CLASP1, CLINT1, CLP1, CNBP, CNOT1, CNOT10, CNOT12, CNOT3, COPA, COPB1, COPB2, COPG1, COPG2, COPS3, COPS5, COPS6,
CPNE3, CPSF1, CPSF2, CPSF3, CPSF4, CPSF7, CSE1L, CSK, CSTF3, CTNNA1, CTNND1, CTTN, CUL1, CWC15, DCTN1, DCTN2, DDB1, DDX1, DDX17, DDX19A, DDX19B, DDX21, DDX23, DDX39A, DDX39B,
DDX3X, DDX41, DDX42, DDX46, DDX47, DDX5, DDX6, DEPDC7, DGKE, DHX15, DHX8, DHX9, DIAPH1, DIAPH3, DIDO1, DMAP1, DNAJA1, DNAJC13, DNM1L, DNM2, DOCK1, DOCK2, DOCK5, DOCK8, DPF2,
DRG1, DSN1, DSP, DTNBP1, DTYMK, DYNC1H1, DYNC1LI1, DYNC1LI2, EBNA1BP2, ECT2, EDC4, EDEM3, EEF1A1, EEFSEC, EFTUD2, EHD1, EHD4, EHMT1, EIF2B4, EIF2D, EIF2S1, EIF2S2, EIF2S3, EIF3B, EIF3E,
EIF3G, EIF3H, EIF3I, EIF3L, EIF4A1, EIF4A2, EIF4A3, EIF4G2, EIF5B, ELAVL1, ELF2, ELP1, ENAH, EPB41L3, EPPK1, EPS15, EPS15L1, EPS8L2, ERAL1, ERCC1, ERCC6L, ESPL1, ETF1, ETV6, EWSR1,
EXOC1, EXOC2, EXOC3, EXOC4, EXOC5, EXOC7, EXOSC10, EXOSC6, FAF1, FANCD2, FANCI, FASN, FEN1, FERMT1, FGA, FGB, FHOD1, FIP1L1, FUBP1, FUS, FYTTD1, G3BP2, GANAB, GAPDH, GATAD2A,
GATAD2B, GCN1, GEMIN4, GEMIN6, GMPS, GNA14, GNAS, GNB3, GOLGB1, GPS2, GSDME, GSPT1, GTF2I, GTF3C1, GTF3C2, GTF3C3, GTF3C4, GTF3C5, GTPBP1, GTPBP4, GULP1, HAUS7, HBS1L, HDAC1, HDAC2,
HDLBP, HELLS, HIC2, HIP1R, HIRA, HLTF, HMMR, HNF1A, HNF4A, HNRNPA0, HNRNPA1, HNRNPA2B1, HNRNPA3, HNRNPAB, HNRNPC, HNRNPD, HNRNPF, HNRNPH1, HNRNPK, HNRNPM, HNRNPR, HNRNPU, HP, HSF1, HSF2,
HSP90AA1, HSP90AB1, HSP90B1, HSPA12A, HSPA5, HSPA6, HSPA8, HSPB1, HSPD1, HTATSF1, HUWE1, IK, ILF2, ILF3, ILK, INTS1, INTS12, INTS13, INTS3, INTS6, INTS8, IPO5, IPO7, IPO9, IQGAP1,
IQGAP3, ITPK1, KANSL1, KDM1A, KHDRBS1, KIF11, KIF21A, KIF27, KIF2C, KIF4A, KIFBP, KIFC1, KIFC3, KMT2D, KNL1, KPNA1, KPNA2, KPNB1, KTI12, LAS1L, LDLRAP1, LENG9, LIMS1, LMNA, LMNB1,
LMO7, LRRC1, LRRC40, LRRC47, LRWD1, LUC7L2, MACF1, MAD1L1, MAD2L1, MAGED2, MAGEE2, MAP2K2, MAP2K3, MAP2K4, MAP2K7, MAP7, MARK2, MATR3, MBD3, MDN1, MED12, MED12L, MED16, MED4, MELK,
METTL13, MIS12, MLH1, MLKL, MORF4L1, MORF4L2, MPP2, MRE11, MSH2, MSH6, MTA2, MTA3, MTREX, MVP, MYBBP1A, MYH9, MYO15B, MYPN, NACC1, NAT10, NBN, NCAPD2, NCAPG, NCAPH, NCOR1,
NCOR2, NDC80, NELFB, NELFCD, NF1, NFIC, NFKB2, NIBAN2, NIPBL, NOLC1, NONO, NPM1, NPR1, NR2C2, NR2F2, NR2F6, NRG1, NSF, NSL1, NSUN5, NUCLEOLIN, NUDC, NUDT21, NUP107, NUP153,
NUP155, NUP37, NUP93, ODF2L, OGT, OLA1, ORC2, ORC3, OXSR1, PABPC1, PABPN1, PAK1, PAK4, PARP1, PARP4, PARVA, PARVB, PAXIP1, PBRM1, PCBP1, PCBP2, PCF11, PCM1, PCNT, PDCD6IP,
PDE4D, PDLIM7, PELO, PELP1, PFKM, PFKP, PHGDH, PHKA2, PIBF1, PICALM, PIGR, PIK3R4, PKN2, PKP3, PLEC, PLK1, PLRG1, PMF1, PNN, POGZ, POLD1, POLE, POLR1C, POLR2A, POLR2E,
POLR3D, POLR3E, PPFIA1, PPM1D, PPP1CA, PPP2R1A, PPP2R1B, PRCC, PRKAG1, PRKCSH, PRKDC, PRP4K, PRPF19, PRPF3, PRPF40A, PRPF6, PRPF8, PSMC1, PSMC2, PSMC3, PSMC4, PSMC5, PSMC6, PSMD1, PSMD11,
PSMD12, PSMD13, PSMD2, PSMD3, PSTPIP2, PTBP1, PTBP2, PTBP3, PUF60, PUM1, PUM2, PURA, PWP1, RACGAP1, RAD18, RAD21, RAD50, RAE1, RALY, RANBP2, RANGAP1, RAVER1, RBBP4, RBBP5, RBBP7,
RBM10, RBM14, RBM15, RBM17, RBM39, RBM4, RBM45, RBM7, RBMX, RCN1, RCOR1, RFC2, RFC3, RFC4, RFC5, RFX1, RFX5, RIF1, RING1, RIOK1, RNF130, RNF17, RNF2, RNF32-DT, ROCK2,
RPL12, RPL13, RPL19, RPL22, RPL23A, RPL24, RPL3, RPL31, RPL36, RPL4, RPL7A, RPL8, RPLP0, RPS13, RPS14, RPS18, RPS19, RPS25, RPS3, RPS6KA4, RPS6KB2, RRBP1, RTCB, RUVBL1, RUVBL2,
RXRB, SART1, SCAF8, SCRIB, SCYL2, SDCBP2, SEC23A, SEC23B, SEC24C, SEC31B, SEH1L, SENP3, SEPTIN7, SEPTIN9, SERPINA1, SETX, SF3A1, SF3A2, SF3A3, SF3B1, SF3B2, SF3B3, SF3B4, SFI1, SFPQ,
SGF29, SHC1, SHOC2, SHROOM3, SIN3A, SMARCA2, SMARCA5, SMARCAD1, SMARCB1, SMARCC1, SMARCC2, SMARCD1, SMARCE1, SMC1A, SMC2, SMC3, SMC4, SMCHD1, SMN2, SNAP29, SNAPC4, SNAPIN, SND1, SNRNP200, SNRNP40,
SNRNP70, SNRPA, SNRPA1, SNRPB2, SNRPD1, SNRPD3, SNRPE, SNUPN, SNW1, SNX12, SNX2, SPC24, SPC25, SPEN, SPTAN1, SPTBN1, SQSTM1, SREK1, SRP19, SRP54, SRP68, SRP72, SRRM1, SRRM2, SRSF1,
SRSF11, SRSF2, SRSF3, SRSF4, SRSF5, SRSF6, SRSF7, SSUH2, STAB1, STAG1, STAG2, STAT3, STK24, SUGT1, SUMO1, SUPT16H, SUPV3L1, SYMPK, SYNCRIP, TACC3, TAF12, TAF15, TAF5L, TAF9, TANC2,
TAOK1, TARDBP, TBL1XR1, TCP1, TF, THAP1, THAP11, THOC1, THOC2, THRAP3, TIAL1, TLN1, TLN2, TMOD3, TMPO, TNFAIP2, TNPO1, TOX4, TPM2, TPR, TPX2, TRAP1, TRIM21, TRIM28, TRIM29,
TRIM5, TRIP12, TRIP13, TRMT1L, TRRAP, TRUB1, TSG101, TTBK2, TTK, TUBA1C, TUBA3E, TUBA4A, TUBB, TUBB1, TUBB3, TUBB4B, TUBG1, TUBGCP2, TUBGCP3, TUBGCP4, TUFM, TWF1, U2AF1, U2AF2, U2SURP,
UBA5, UBC, UBE2M, UBE2N, UBE2Q1, UBE2S, UBL4A, UBN1, UBR5, UCHL5, UMPS, UNC45A, UPF1, UPF2, USO1, USP10, USP24, USP39, USP48, VASP, VIM, VPS33A, VPS33B, VPS36, VPS51,
VRK1, WAPL, WDR18, WDR33, WDR5, WIZ, WRNIP1, XPNPEP3, XPO5, XPO6, XRCC6, XRN2, YBX3, YEATS4, YLPM1, YTHDC2, YWHAE, YY1, ZBTB7C, ZC3HC1, ZNF326, ZNF638, ZWINT

Link: http://www.ncbi.nlm.nih.gov/gene/83540
